Sumoylation by RanBP2 regulates transcriptional repression
Mus musculus, NCI-Nature Pathway Interaction Database, Enrichment Map gene sets

Note: members projected from human orthologs

Genes (8):
Pias1 Mdm2 Ube2i Pias2 Ranbp2 Hdac1 Hdac4 Ran
